microRNA set: THOC2
Species: Homo sapiens
Database: miEAA, NPInter precursor

microRNAs (2):
- hsa-mir-421
- hsa-mir-216b
